# T helper cell, Eye

Organism: Homo sapiens
Source: CellMarker 2.0
Tissue: Eye
Condition: normal

Marker genes (1):
- CD4 (CD4 molecule): experiment (PMID 11095612)

Cell Ontology: CL:0000912
Papers: Growth factors and collagen distribution in vernal keratoconjunctivitis. Investigative ophthalmology & visual science 2000 (PMID 11095612)
